# MP_ABNORMAL_INTESTINAL_CHOLESTEROL_ABSORPTION

Organism: Mus musculus
Source: MSigDB 2026.2.Mm, Mammalian Phenotype Ontology

any anomaly in the ability of the body to take up cholesterol into the blood by absorption from the small intestine

Members (18):
Npc1l1 Cyp7a1 Cd36 Cyp8b1 Tm6sf2 Abcb4 Cyp27a1 Cckar Soat2 Hsd3b7 Cyp2c70 Muc1 Pnlip Slc10a2 Nr0b2 Abca1 Cyp2a12 Lima1

Exact source: MP:0002645
